Curated Gene Ontology annotations of one organism
Evidence codes: IDA direct assay

cysteine-type endopeptidase inhibitor activity (molecular function, GO:0004869)
- C0HLT8 (2S albumin-like cysteine protease inhibitor): enables, IDA PMID:33266031

defense response to insect (biological process, GO:0002213)
- C0HLT8: involved in, IDA in interaction with taxon 64391 PMID:33266031

negative regulation of endopeptidase activity (biological process, GO:0010951)
- C0HLT8: involved in, IDA PMID:33266031

Organism: Araucaria angustifolia
